JUND (JunD proto-oncogene, AP-1 transcription factor subunit) (part 8 of 9)
Homo sapiens, UniBind robust binding sites

Method: ChIP-seq peaks with a well-placed motif match, within 1000 bases of a transcription start site; from most of the collection's experiments

Genes with a site, most supported first, continued:
ENSG00000259846, ENSG00000260068, AC012325.1, AC010542.4, AC018557.1, RRAD, ENSG00000280416, HSF4, E2F4, ENSG00000280163, LRRC36, HSD11B2, AC009061.1, AGRP, AC027682.3, AC010530.1, ENSG00000289164, LCAT, SLC12A4, DPEP3, AC020978.3, PLA2G15, ENSG00000260441, CDH3, CDH3-AS1,
CDH1, UTP4, CHTF8, DERPC, RNU6-22P, ENSG00000260914, TMED6, ENSG00000259900, LOC100420066, EXOSC6, COG4, SF3B3, ENSG00000279569, MTSS2, ENSG00000279815, AC009097.3, ZNF821, AC009127.1, PKD1L3, HPR, AC009075.1, AC004943.1, ENSG00000279757, AC116667.1, AC087565.1,
AC009120.5, RPS10P23, ENSG00000270945, RFWD3, TMPOP2, LDHD, ZFP1, ENSG00000240338, LOC100506281, CHST6, AC025287.2, GABARAPL2, NUDT7, VAT1L, WWOX-AS1, WWOX-AS2, AC027279.2, MAF, LOC101928230, ENSG00000279378, LINC01229, MAFTRR, LINC01228, AC022166.2, AC099313.1,
ENSG00000279021, MIR7854, ENSG00000279681, ENSG00000279841, ENSG00000260682, RN7SKP190, LOC101928392, MBTPS1, ENSG00000260018, ENSG00000260410, USP10, LINC00311, AC133540.1, GINS2, AC018695.9, RNU1-103P, AC018695.8, ENSG00000268804, AC135012.2, JPH3, LOC124903750, MIR6775, SLC7A5-AS1, BANP, ZFPM1,
MIR5189, IL17C, SNAI3, ENSG00000224888, CDT1, APRT, AC135782.2, ACSF3, AC135782.3, LINC00304, SLC22A31, AC092120.1, ANKRD11-DT, CDK10, VPS9D1-AS1, ENSG00000267048, DEF8, AC129507.3, TLCD3A, ENSG00000262434, AC087392.5, ENSG00000235361, YWHAE, TLCD2, RPA1,
SMYD4, ENSG00000262445, AC099684.3, ENSG00000262810, ENSG00000279040, ENSG00000279562, ENSG00000278941, SMG6, SRR, AC006435.3, METTL16, AC005696.2, ENSG00000272911, CCDC92B, OR1A1, OR3A1, AC027796.1, P2RX5, P2RX5-TAX1BP3, NCBP3, ANKFY1, TM4SF5, GLTPD2, MINK1, ENSG00000230201,
SCIMP, AC015727.1, C1QBP, LOC105371509, MED31, C17orf100, ALOX12P2, ALOX12, AC040977.1, ENSG00000262067, ASGR2, MIR324, CLDN7, ENSG00000262302, SLC2A4, SPEM3, ENSG00000286007, AC113189.3, TNFSF13, AC016876.3, EIF4A1, ENSG00000264772, SNORA48, SNORD10, FXR2,
SHBG, SAT2, ATP1B2, RPL29P2, CHD3, ALOX15B, TMEM107, ENSG00000266824, LINC00324, RANGRF, SLC25A35, LOC124903916, AC087501.1, USP43, AC118755.2, DHRS7C, TMEM220, TMEM220-AS1, ENSG00000285220, MAP2K4, RPL21P122, RNU11-2P, MYOCD, MIR1269B, AC005277.1,
COX10, COX10-DT, AC005224.1, AC005224.2, CDRT4, ZNF286A, ENSG00000255104, AC002553.1, CENPV, ENSG00000239203, AC093484.4, SNORD49A, LOC124903940, ZNF624, AC098850.2, LINC03227, ENSG00000260328, PLD6, LOC644909, ENSG00000273948, ENSG00000274836, MIR6777, RPS2P57, MYO15A, AC087164.1,
LLGL1, AC127537.1, EVPLL, ENSG00000154874, ENSG00000291090, SLC5A10, MIR1180, ENSG00000227078, RPS2P46, LOC105371574, AC005722.4, AKAP10, LINC01563, DHRS7B, EIF1P5, KCNJ12, LINC02693, TUFMP1, AC129926.2, SYPL1P2, LINC01992, NLK, ENSG00000266306, AC002094.4, ENSG00000279532,
RPS7P1, FOXN1, PROCA1, SNORD4B, AC010761.4, AC010761.5, ERAL1, FLOT2, AC024267.6, SEZ6, TAOK1, AC068025.1, MIR4523, TP53I13, ENSG00000290082, RNU6-920P, RPL21P123, AC005562.1, ENSG00000248121, ENSG00000290395, ADAP2, RNF135, RN7SL45P, MIR365BHG, AC007923.4,
COPRS, C17orf75, AC079336.1, AC079336.4, ENSG00000279781, ENSG00000264458, ASIC2, ENSG00000264174, AC022903.1, LIG3, NLE1, ENSG00000267315, SLFN13, AC015911.2, ENSG00000267592, ENSG00000271013, RDM1, LYZL6, CCL16, ENSG00000275613, LHX1, LHX1-DT, ENSG00000278638, TADA2A, MIR378J,
HNF1B, SRCIN1, EPOP, ENSG00000279119, LOC100287808, SNORA21B, AC006441.1, MIR6779, STARD3, MIR4728, MED24, ENSG00000279199, MSL1, CDC6, RARA-AS1, RNA5SP441, KRT25, KRT10-AS1, KRT10, KRTAP4-5, KRTAP4-2, KRTAP4-1, ENSG00000248807, KRTAP9-2, KRT33A,
KRT13, KRT19, ENSG00000278954, NT5C3B, NKIRAS2, DNAJC7, RAB5C, ENSG00000267261, AC099811.4, STAT5A, CAVIN1, MIR548AT, NAGLU, ENSG00000266929, HSD17B1, MIR6780A, LINC00671, PTGES3L-AARSD1, RUNDC1, PTGES3L, LOC124904138, MIR2117HG, MIR2117, MEOX1, HDAC5,
HROB, ASB16, UBTF, AC003102.1, ENSG00000288877, FAM171A2, MEIOC, DBF4B, GJC1, NMT1, DCAKD, HEXIM2-AS2, FMNL1, ENSG00000267121, LOC107985028, STH, WNT9B, SCRN2, SP2, ENSG00000264920, AC018521.6, CDK5RAP3, MIR152, AC004477.2, HOXB2,
HOXB-AS1, ENSG00000239552, HOXB4, AC103702.1, HOXB5, HOXB6, HOXB9, LINC03057, LOC124900395, ENSG00000248895, RNU6-826P, B4GALNT2, ZNF652, ZNF652-AS1, PHB1, NGFR, MIR6165, AC027801.4, AC027801.1, DLX3, AC009720.1, AC021491.4, AC005920.4, ENSG00000279089, AC006141.1,
MTCO1P40, PCTP, ENSG00000243058, DGKE, C17orf67, ENSG00000262408, TRIM25, SCPEP1, ENSG00000280028, MSI2-AS1, AC015813.4, AC015813.1, TRIM37, LOC124904039, MIR301A, RPS6KB1, WFDC21P, LOC100996660, AC025048.7, BCAS3, RN7SL448P, TBX4, NACA2, INTS2, MED13,
ENSG00000289293, ENSG00000279713, CYB561, ACE3P, LIMD2, ENSG00000279369, ENSG00000125695, GH2, SMURF2, LRRC37A3, AC037487.2, AXIN2, RN7SL735P, AC005544.2, RPL36AP48, AC007448.3, RNA5SP447, PITPNC1, AC134407.1, LRRC37A16P, AC005332.4, ENSG00000290793, FAM20A, LINC01482, ABCA9,
ABCA6, ABCA10, LINC01483, SOX9, SOX9-AS1, ENSG00000288605, ENSG00000234721, LINC00469, BTBD17, CD300A, ENSG00000236770, CD300E, USH1G, OTOP2, CDR2L, ATP5PD, KCTD2, ARMC7, NT5C, ENSG00000279035, SUMO2, MRPS7, GGA3, MIF4GD, ENSG00000265342,
MIR3678, LLGL2, ACOX1, TEN1, TEN1-CDK3, FOXJ1, RNF157-AS1, RHBDF2, SNORD1C, AC015802.1, LOC122455342, ST6GALNAC1, LOC105274304, AC016168.4, LINC00868, LOC105371899, AC111182.1, AC111182.2, LINC01987, TNRC6C, ENSG00000279600, TMC6, TMC8, BIRC5, TMEM235,
LGALS3BP, LOC124904072, CCDC40, ENSG00000289689, EIF4A3, ENSG00000279259, CARD14, AC120024.1, ENSG00000289764, LOC400627, CHMP6, AC127496.2, MIR657, MIR3065, MIR338, CEP131, TEPSIN, NDUFAF8, ENSG00000278200, ENSG00000289140, CCDC137, OXLD1, ENSG00000262831, AC145207.2, MYADML2,
CENPX, ENSG00000279372, AC132872.3, AC132872.1, ENSG00000262147, AC124283.1, AC130371.1, LINC01925, AP000894.3, ENSG00000263396, ENSG00000264150, LPIN2, AP005329.2, MIR3976HG, AP001021.2, MIR4317, RNU6-349P, AP005210.1, LINC00668, RN7SL50P, GACAT2, AP005899.2, NDUFV2, ENSG00000265257, ENSG00000288939,
NDUFV2-AS1, RALBP1, PIGPP4, AC006238.1, APCDD1, ENSG00000266604, LOC101927410, AP001120.5, IMPA2, ENSG00000267480, ADGRA3P1, RNU6-324P, PRELID3A, ENSG00000267239, LDLRAD4-AS1, LDLRAD4-AS3, MC5R, AC006557.3, ROCK1, MIB1, ENSG00000264289, AC027449.1, CTAGE1, SLC35D4, RIOK3,
AC090772.2, ENSG00000287611, LINC01915, PPIAP57, KCTD1, AQP4-AS1, ENSG00000266296, ENSG00000228835, DTNA-AS1, ZNF397, ZNF24, GALNT1, MIR187, LINC00907, KRT8P5, MLECP1, ENSG00000267337, AC091151.1, SLC14A1, ATP5F1A, ARK2N, ST8SIA5, ST8SIA5-DT, IER3IP1, ENSG00000267228,
ENSG00000287673, SMAD2, ZBTB7C, SMAD7, AC016866.2, RPL17-C18orf32, RPL17, SNORD58B, SRP72P1, LIPG, MAPK4, SMAD4, ENSG00000289868, LINC01919, SNORA37, C18orf54, STARD6, TCF4-AS1, ENSG00000267712, LOC105372132, WDR7, RNU6-742P, ENSG00000231544, AC090236.2, ENSG00000267396,
MIR122HG, ALPK2, LINC03110, MALT1, MALT1-AS1, RNU6-219P, RNU2-69P, CCBE1, AC010776.2, RNF152, AC022726.1, SERPINB5, SERPINB12, RPL12P39, LINC00305, LINC01903, AC005909.2, TMX3, AC040896.1, ENSG00000264444, CD226, ENSG00000288828, MIR548AV, LOC107985177, ENSG00000275827,
ENSG00000278330, NFATC1, AC114341.1, AC114341.2, RBFADN, MIER2, MADCAM1, TPGS1, ENSG00000266933, GZMM, RNF126, AC004156.1, ENSG00000267530, LOC101928450, PLPPR3, CNN2, POLR2E, ENSG00000248015, GAMT, APC2, AC027307.1, MBD3, UQCR11, ENSG00000267059, ONECUT3,
AC012615.4, AC012615.5, ADAT3, SCAMP4, AC005306.1, OAZ1, ENSG00000273734, AC005258.2, AC092068.2, MIR7850, GNG7, ENSG00000267063, ZNF556, ENSG00000288906, TLE6, TLE5, LOC105372244, SMIM24, CACTIN, NMRK2, AC016586.1, MAP2K2, CREB3L3, SIRT6, ANKRD24,
STAP2, AC104521.1, MPND, SH3GL1, HDGFL2, AC011498.1, LRG1, ENSG00000267385, TIPE1, MIR7-3, ENSG00000267484, ARRDC5, TINCR, SAFB2, SAFB, FUT3, RANBP3, RANBP3-DT, ENSG00000284490, ALKBH7, TUBB4A, ENSG00000269546, CD70, AC008760.2, SH2D3A,
INSR, ENSG00000268614, ENSG00000269711, FCER2, EVI5L, TGFBR3L, ENSG00000268149, CTXN1, ENSG00000269139, PRAM1, ADAMTS10, ENSG00000267775, ENSG00000290821, OR7E19P, ZNF699, ENSG00000267370, FBXL12, LOC124900430, RPL10P15, C3P1, AC020931.1, PPAN, PPAN-P2RY11, P2RY11, DNMT1,
MIR4322, ICAM4-AS1, ICAM3, TYK2, S1PR5, ATG4D, SLC44A2, QTRT1, MIR638, MIR4748, CARM1, SMARCA4, MIR6886, ELAVL3, ENSG00000249840, ZNF833P, ENSG00000267500, ENSG00000289985, ZNF491, AC008543.5, ZNF700, ENSG00000267179, ZNF433, ENSG00000257355, ZNF878,
ZNF20, ENSG00000213297, ZNF625, ZNF136, ZNF44, ZNF563, ZNF442, ZNF799, ENSG00000268744, AC018761.4, GNG14, TNPO2, TRIR, GET3, AC018761.2, PRDX2, THSD8, RTBDN-AS1, DNASE2, AC020934.2, GCDH, CALR, GADD45GIP1, STX10, ENSG00000213253,
C19orf53, AC008686.1, ENSG00000267519, RLN3, ENSG00000141858, ADGRL1, ENSG00000267147, YPEL5P4, EPHX3, AKAP8L, WIZ, RASAL3, ENSG00000267241, LINC00661, AC008894.1, RAB8A, KLF2-DT, KLF2, AC020917.2, CHERP, AC008764.6, AC008764.5, MED26, ENSG00000141979, BST2,
BISPR, PGLS, PGLS-DT, RPL21P130, ENSG00000279300, B3GNT3, IL12RB1, ENSG00000269145, PIK3R2, ENSG00000268173, MPV17L2, CIST1, FKBP8, KLHL26, SLC25A42, TMEM161A, RFXANK, BORCS8, YJEFN3, CILP2, ATP13A1, ZNF682, LOC105372321, ZNF429, LINC01858,
ENSG00000268105, BNIP3P37, ENSG00000275201, ENSG00000268100, ZNF681, RNA5-8SP4, LOC105372348, ENSG00000267630, AC005616.1, ERVE-5, AC011524.2, LINC00906, LOC124904682, AC008798.2, RPL9P32, AC005597.1, LINC03103, AC011518.1, ZNF507, DPY19L3, DPY19L3-DT, ANKRD27, RGS9BP, CEP89, FAAP24,
CHST8, ENSG00000277013, GPI, ZNF302, SCGB2B2, ENSG00000279329, LINC02965, HPN-AS1, ENSG00000285526, ENSG00000221857, FXYD1, ENSG00000279619, FAM187B, LSR, FFAR1, ZBTB32, KIRREL2, ENSG00000280194, CLIP3, TBCB, POLR2I, ENSG00000279504, ZNF585B, ZNF570, ZNF569,
ENSG00000267319, ZNF573, ENSG00000267422, SIPA1L3, WDR87, AC005625.1, AC005789.1, GGN, SPRED3, TSLIG3C, RYR1, AC067969.2, LOC124904710, ENSG00000268083, AC011455.1, RINL, CCER2, FBXO17, NCCRP1, TIMM50, DLL3, MIR6719, DYRK1B, FBL, MIR641,
SERTAD3-AS1, LTBP4, RNU6-195P, CYP2B7P, ENSG00000271299, CYP2S1, TGFB1, LINC01480, RPS19, MIR6797, GRIK5, ETHE1, AC115522.1, LYPD5, ZNF45, AC006213.4, ZNF284, ZNF225-AS1, ZNF225, ZNF234, ENSG00000289428, ZNF226, AC138470.2, AC245748.3, CEACAM22P,
CEACAM16-AS1, ENSG00000236807, CBLC, BCAM, APOE, GEMIN7, GPR4, QPCTL, SNRPD2, ENSG00000279407, FBXO46, SIX5, DMWD, MYPOP, IGFL1, HIF3A, ENSG00000269151, CCDC8, PNMA8A, DACT3, PRKD2, STRN4, FKRP, C5AR2, NAPA,
ENSG00000280353, KCNJ14, ENSG00000268465, CYTH2, LOC105372430, SEC1P, CA11, FUT2, HSD17B14, TULP2, NUCB1, DHDH, BAX, LHB, ENSG00000268669, ENSG00000269706, LIN7B, CD37, SLC17A7, SNORD32A, SNORD35B, COX6CP7, PRRG2, NOSIP, ADM5,
AC011495.3, TSKS, AP2A1, LOC105372435, FUZ, MED25, MIR4749, AC018766.1, ZNF473, KLK15, KLK4, KLK10, KLK14, CTU1, ENSG00000268581, LOC100133225, AC008750.4, CLDND2, NKG7, ENSG00000268889, ENSG00000269580, RPL9P33, ZNF649, ZNF350, MIR6801,
ENSG00000268015, ZNF480, AC010320.3, ZNF528, ZNF528-AS1, ENSG00000123870, LOC122539214, ZNF28, ZNF468, ENSG00000283695, ZNF320, ZNF321P, ZNF816, ZNF816-ZNF321P, AC010328.1, ZNF160, ZNF415, ZNF665, ZNF677, ENSG00000189348, ENSG00000290987, ENSG00000274892, HMGN1P32, MIR371A, MIR372,
MIR373, LOC124904767, MIR371B, NLRP12, ENSG00000232220, MIR935, NDUFA3, OSCAR, TMC4, TTYH1, AC245884.8, CDC42EP5, LILRA2, ENSG00000186152, DNAAF3, LOC124904795, PPP6R1, HSPBP1, TMEM150B, IL11, ISOC2, ZNF865, AC008735.1, LINC01864, GALP,
ENSG00000267145, ZNF583, AC005498.1, ZIM2-AS1, MIMT1, ZNF772, ENSG00000268163, ENSG00000268266, ZNF419, ENSG00000268107, TPRG1LP1, ZNF776, ENSG00000268750, ZNF587B, ZNF587, C19orf18, ENSG00000288830, ZNF135, ENSG00000268293, ZNF329, ENSG00000269236, ZNF324B, ZBTB45, ENSG00000269032, ENSG00000228643,
AC092159.3, AC113607.1, ENSG00000288786, ALLC, AC010729.2, LOC112268411, RNF144A, GRASLND, LOC100506274, ENSG00000235665, KIDINS220, MBOAT2, ENSG00000242136, ENSG00000244310, IAH1, ENSG00000289033, LOC124900530, LOC101929691, LINC01954, LOC105373429, AC012456.2, MIR548S, AC011897.1, LOC105373440, ENSG00000231031,
AC130710.1, ENSG00000226041, RAD51AP2, NT5C1B, NT5C1B-RDH14, LOC101928196, LINC01808, LINC00954, ENSG00000235411, RPS25P3, GDF7, ENSG00000280390, APOB, LOC100507562, LOC107985792, RN7SL610P, MFSD2B, WDCP, RNU6-370P, AC008073.1, AC009228.1, LOC124900541, ENSG00000232963, CENPO, PTRHD1,
DNMT3A, ENSG00000289567, ENSG00000235072, DRC1, DPYSL5, AC013472.2, MAPRE3-AS1, AGBL5-AS1, OST4, ABHD1, SLC5A6, ATRAID, CAD, SUPT7L, SLC4A1AP, AC074011.1, SPDYA, AC097724.1, SNORA10B, XDH, AL133247.1, DPY30, ENSG00000288937, ENSG00000289727, YIPF4,
TTC27, LINC00486, LINC01318, AC079352.1, ENSG00000196085, SULT6B1, CEBPZOS, PRKD3-DT, AC007391.3, ENSG00000290100, CDC42EP3, ENSG00000235848, CYP1B1-AS1, CYP1B1, ARHGEF33, LOC375196, MAP4K3-DT, THUMPD2, AC009413.2, PKDCC, OXER1, LOC107985876, ZFP36L2, LINC01126, ENSG00000252804,
PLEKHH2, RNU6-1048P, ENSG00000276048, ENSG00000274547, SRBD1, AC093732.2, ENSG00000234690, ENSG00000201010, STON1, AC009975.2, RPL7P13, GPR75, ENSG00000290071, RPS27A, CLHC1, MTIF2, CFAP36, PPP4R3B-DT, PPP4R3B, ENSG00000226702, ENSG00000228590, BCL11A, ENSG00000271134, ENSG00000271707, PAPOLG,
AC010733.2, ENSG00000274769, ENSG00000212978, DEMA1, ENSG00000227361, COMMD1, B3GNT2, ENSG00000232144, EHBP1, EHBP1-AS1, ENSG00000251775, VPS54, PELI1, ENSG00000290118, CEP68, LINC02245, ENSG00000172974, LINC03050, MEIS1, LINC01797, ENSG00000230525, LINC01888, ENSG00000229948, TIA1, TGFA,
ADD2, FIGLA, VAX2, ENSG00000277764, ANKRD53, TEX261, LOC105374796, ENSG00000258881, AC007881.2, MCEE, PAIP2B, ZNF638, ENSG00000289615, EMX1, SMYD5, PRADC1, CCT7, EGR4, C2orf78, ENSG00000287250, SLC4A5, ENSG00000233155, TTC31, CCDC142, TLX2,
DQX1, RPS28P5, LOC102724497, LOC102724482, LINC01291, AC104135.1, GAPDHP57, LOC124906189, AC005034.3, AC110614.1, AC068616.1, LRRTM4-AS1, REG3A, AC011754.1, ENSG00000229385, LINC01809, RPL37P10, DUXAP1, ENSG00000213400, AC022210.2, TCF7L1, MAT2A, PARTICL, TMEM150A, GNLY,
MIR4779, ENSG00000251974, ENSG00000233999, FABP1, FOXI3, RPIA, ENSG00000283270, ENSG00000225136, IGKV1D-17, ENSG00000235571, AC103563.2, ENSG00000291176, ADRA2B, AC021188.1, LMAN2L, CNNM4, MIR3127, SEMA4C, COX5B, C2orf92, INPP4A, UNC50, COA5, MGAT4A, AFF3,
ENSG00000234169, LOC105373508, NPAS2, ENSG00000289077, LOC105373514, MAP4K4, AC007271.1, IL18R1, SLC67A2, TMEM182, LINC01831, MRPS9, MRPS9-AS2, AC012360.2, RPL27AP4, ST6GAL2, ENSG00000225328, SULT1C5P, SEPTIN10, SOWAHC, AC108463.3, MIR4435-2HG, ANAPC1, ENSG00000236307, AC093675.2,
TTL, NT5DC4, LOC124907871, IL1B, IL38, ENSG00000234174, RABL2A, RPL23AP7, MIR4782, LOC124906194, LOC105373575, DPP10, DPP10-AS1, AC016721.1, ENSG00000224967, ENSG00000226856, RN7SL468P, STEAP3, SCTR-AS1, TMEM177, RPL17P15, AC073257.2, AC018866.1, GLI2, CLASP1,
NIFK-AS1, ENSG00000230993, ENSG00000270798, TSN, CNTNAP5, CNTNAP5-DT, GYPC, AC012508.1, AC012508.2, LOC105373604, BIN1, NIFKP9, MAP3K2, MAP3K2-DT, PROC, AC010976.1, RPL14P6, HS6ST1, ENSG00000291116, VMA22, IMP4, GPR148, FAM168B, NCKAP5-AS2, RNU6-579P,
RNA5SP104, MAP3K19, MCM6, ENSG00000237939, NXPH2, ENSG00000287147, LRP1B, KYNU, ARHGAP15, AC079793.1, AC009951.5, ENSG00000279166, ENSG00000273537, ENSG00000277444, ENSG00000268580, ENSG00000279876, AC018678.1, RNU6-715P, ORC4, MBD5, ENSG00000281469, ENSG00000289474, MMADHC, MMADHC-DT, LINC01931,
ENSG00000213197, ARL6IP6, PRPF40A, KCNJ3, AC061961.1, AC013731.1, MIR6888, RBMS1, MIR4785, LOC100131736, FIGN, ENSG00000237844, GRB14, B3GALT1, AC073050.1, ENSG00000238259, STK39, CERS6, UBR3, LINC01124, ERICH2, ENSG00000234350, ENSG00000288958, AC104088.3, ITGA6,
MAP3K20, ENSG00000213148, LOC100129456, CHRNA1, ATF2, MIR933, AC096649.1, RPS15AP14, NRAL, ENSG00000223777, LOC105373757, MIR3128, AGPS, AGPS-DT, IFT70A, ENSG00000213962, PRKRA, PJVK, ENSG00000238082, AC093911.1, ZNF385B, ENSG00000226564, ENSG00000236153, MIR4437, ENSG00000289389,
CERKL, RNA5SP113, ENSG00000227227, ENSG00000231739, ENSG00000233996, AC013439.2, AKAP19, NEMP2, NEMP2-DT, ENSG00000280083, ENSG00000226242, ENSG00000278406, LINC01790, AC010983.1, AC104823.1, RNU6-169P, SLC39A10, RN7SL820P, ENSG00000282836, BOLL, PLCL1, SEPHS1P6, ENSG00000290906, CFLAR-AS1, TRAK2,
MTND3P16, MTND4LP16, MTND4P29, FZD7, AC069148.1, ENSG00000289490, FAM117B, INO80D, AC007383.3, SNORD51, ENSG00000277502, snoZ196, ENSG00000222496, ADAM23, AC007879.2, LINC01802, ENSG00000224839, C2orf80, HSPA8P6, MAP2, ACADL, CPS1, CPS1-IT1, MTND2P23, ENSG00000289002,
AC012462.2, AC093382.1, XRCC5, AC098820.3, IGFBP2, ENSG00000287498, ENSG00000278004, RUFY4, AC021016.2, AAMP, CATIP-AS2, CYP27A1, LOC124906119, LINC01494, ENSG00000236445, MIR3131, IHH, ABCB6, ANKZF1, ATG9A, ENSG00000232789, SPEG, ASIC4, SLC4A3, LOC124908064,
ENSG00000228909, AC008281.1, CT75, RNF228, SGPP2, ENSG00000233751, AP1S3, AC073641.1, SERPINE2, DOCK10, ENSG00000289265, AC062015.1, MIR5702, IRS1, SCYGR10, SLC19A4P, CCL20, LINC01807, TRIP12, FBXO36, LOC112268431, RNU6-268P, ITM2C, AC012507.3, ARMC9,
AC017104.3, ENSG00000283312, TEX44, AC104634.2, COPS7B, PDE6D, ENSG00000204121, ALPI, AC064852.1, SNORC, INPP5D, UGT1A11P, ENSG00000242366, ENSG00000228445, UGT1A1, ENSG00000237784, ENSG00000232690, ENSG00000280744, ENSG00000278593, RNU7-127P, GBX2, GBX2-AS1, LOC105373953, AC112721.2, RAMP1,
UBE2F, UBE2F-SCLY, SCLY, ESPNL, ERFE, ASB1, AC016999.1, LINC01107, ENSG00000234279, AC124861.1, GPC1-AS1, RNPEPL1, AC005104.1, LOC105373974, D2HGDH, AC114730.1, GAL3ST2, NEU4, PDCD1, ENSG00000233806, C20orf96, ZCCHC3, TBC1D20, CSNK2A1, SLC52A3,
SIRPG-AS1, ENSG00000234282, ENSG00000232528, AL117335.1, SIRPA, EBF4, CPXM1, PCED1A, VPS16, PTPRA, DDRGK1, ENSG00000288577, SPEF1, MAVS, RPL21P2, ADRA1D, ENSG00000231071, ENSG00000252096, AL121890.4, PROKR2, TRMT6, MCM8, ENSG00000286235, LRRN4, AL118505.1,
SYNCRIPP1, LINC01751, ENSG00000224711, MIR8062, HAO1, PAK5, MIR6870, ENSG00000230990, RPS11P1, BTBD3-AS1, AL109838.1, LOC102606466, AL133331.1, AIMP1P1, MACROD2-AS1, LOC613266, KIF16B, SNRPB2, AL034428.1, BANF2, ENSG00000212555, ENSG00000218902, AL160411.1, DZANK1, RNA5SP476,
SMIM26, ENSG00000284776, EEF1A1P34, SLC24A3-AS1, AL121761.1, RN7SL690P, EIF4E2P1, KIZ, AL121759.1, AL109807.1, FOXA2, ENSG00000230400, LOC124904963, RNA5SP478, NAPB, AL109954.1, CST13P, ACSS1, AL121772.3, ENSG00000236542, AL078587.2, DEFB116, RNA5SP480, HM13-IT1, TTLL9,
KIF3B, ENSG00000287850, ENSG00000286311, LOC101929698, C20orf203, BPIFB2, RPL12P3, BPIFB1, BPIFB5P, CDK5RAP1, ENSG00000288878, ZNF341, LOC124904890, MIR4755, CDC42P1, ENSG00000181741, AL109923.1, MMP24, EIF6, MIR1289-1, ERGIC3, ENSG00000219608, RNU4-40P, SCAND1, ENSG00000232406,
NDRG3, MTCL2, TLDC2, AL034422.1, NNAT, ENSG00000235044, ENSG00000228234, RN7SL237P, ENSG00000285144, LOC149684, RPS3P2, PPP1R16B, RN7SL116P, SACK1D, AL023803.2, ENSG00000229976, MAFB, SNHG35, MIR6871, RPL23AP81, LPIN3, ENSG00000235088, LOC124900463, GTSF1L, LINC01728,
TOX2, RN7SL443P, JPH2, GDAP1L1, R3HDML-AS1, ENSG00000168746, LINC01260, PABPC1L, STK4-DT, ENSG00000233352, SLPI, SYS1, NDUFB4P10, PIGT, MIR6812, WFDC2, WFDC9, WFDC10A, UBE2C, ZSWIM1, MMP9, SLC12A5, SLC12A5-AS1, NCOA5, RPL13P2,
MKRN7P, ENSG00000283757, OCSTAMP, SLC13A3, SLC2A10, EYA2-AS1, AL031666.3, LOC101927377, ENSG00000289329, ENSG00000289848, ENSG00000289895, ENSG00000237423, ENSG00000287335, LOC105372640, LINC00494, AL137078.2, AL035106.1, AL133342.1, ENSG00000279835, ATP9A, ENSG00000235415, PFDN4, MC3R, LINC01716, AL157414.1,
AL157414.4, BMP7, LOC112268270, AL035541.1, AL354984.2, ANKRD60, GNAS-AS1, ENSG00000276722, NELFCD, ENSG00000285091, PHACTR3, SYCP2, ENSG00000276627, TAF4, LSM14B, ENSG00000289236, LAMA5, CABLES2, RBBP8NL, LOC105372710, SLCO4A1-AS1, OGFR, COL9A3, ENSG00000236527, AL117379.1,
SLC17A9, ENSG00000125514, LINC01056, BIRC7, MIR3196, FLJ16779, ARFGAP1, MHENCR, LIME1, ENSG00000273047, SLC2A4RG, ENSG00000229299, MIR941-2, MIR941-4, MIR941-5, MIR941-1, MIR941-3, MIR1914, SOX18, OPRL1, RGS19, ENSG00000275945, AJ239318.1, LOC105372738, ASMER1,
NRIP1, AP001172.1, CHODL, ENSG00000271486, ENSG00000229336, ENSG00000233480, ENSG00000233236, NCAM2, AP001117.1, ENSG00000231136, ENSG00000237444, MRPL39, ATP5PF, GABPA, CYYR1, HEMK2, CCT8, LINC00189, AP000240.1, KRTAP19-3, KRTAP19-4, KRTAP22-1, KRTAP20-3, KRTAP7-1, ENSG00000234107,
EVA1C, ENSG00000249209, KCNE1, LINC00160, ENSG00000234703, LINC01436, ENSG00000236677, MORC3, AP000692.2, ATP5MFP1, ENSG00000233818, AP000696.2, ENSG00000231480, LOC105372802, AP001043.1, AF129408.1, ENSG00000238141, ENSG00000227406, GET1-SH3BGR, LCA5L, LOC124900473, DSCAM-IT1, AF064866.1, LINC00112, LINC00479,
ENSG00000251778, TFF3, RSPH1, RSPH1-DT, AP001625.1, AP001625.2, LINC01668, MIR6070, AGPAT3, RNU6-859P, TRAPPC10, AP001062.3, AP001062.1, TRPM2, ENSG00000289857, KRTAP10-11, KRTAP12-1, KRTAP10-12, ENSG00000236382, AL844908.2, SLX9, LINC01547, PICSAR, SSR4P1, POFUT2,
ENSG00000223768, LOC124905040, MTCO1P3, COL18A1-AS2, SLC19A1, AP001476.3, FTCD, LSS, MCM3AP-AS1, AP000547.3, TPTEP1, IGKV3OR22-2, IL17RA, LINC01664, HDHD5, HDHD5-AS1, ADA2, RN7SL843P, ENSG00000229492, ATP6V1E1, AC016026.2, PEX26, AC016027.1, ENSG00000288683, AC004461.2,
CLTCL1, ENSG00000287146, MRPL40, UFD1-AS1, C22orf39, SEPTIN5, AC006547.2, ZDHHC8, RNY1P9, KLHL22, SLC9A3P2, TMEM191A, SNAP29, PI4KA, LZTR1, AC002470.1, SLC7A4, ENSG00000291240, BCRP2, PPM1F, ENSG00000224086, TOP3B, ENSG00000275361, ENSG00000225741, ENSG00000227710,
IGLV1-51, IGLV9-49, IGLV3-22, ENSG00000275772, ENSG00000274381, ENSG00000226420, IGLJ4, ENSG00000215478, ZNF70, ENSG00000218537, CABIN1, SPECC1L, ENSG00000215464, SPECC1L-ADORA2A, GRK3, GRK3-AS1, RNA5SP494, RPS3AP55, ASPHD2, MIAT, ENSG00000278404, Z99774.1, ENSG00000275942, ENSG00000231369, AL020994.1,
AL049536.1, MN1, PITPNB, TTC28-AS1, ENSG00000277460, ENSG00000224256, RASL10A, AP1B1, ENSG00000290778, THOC5, NIPSNAP1, AC004882.3, HORMAD2, HORMAD2-AS1, ENSG00000214161, SEC14L6, ENSG00000225774, ENSG00000223831, RPL13AP26, DUSP18, SMTN, SELENOM, ENSG00000214125, RNF185, MIR3928,
PATZ1, ENSG00000213888, SFI1, RPS26P59, RPS17P16, SYN3, LARGE1, Z95114.4, Z95114.1, APOL4, ENSG00000288778, MYH9-DT, AL022313.2, FOXRED2, AL022313.4, Z80897.1, TST, KCTD17, IL2RB, RAC2, AL022315.1, SH3BP1, ENSG00000285304, PDXP-DT, PDXP,
H1-0, POLR2F, C22orf23, AL022322.1, TMEM184B, TOMM22, ENSG00000228274, DNAL4, NPTXR, SNORD83A, TAB1, MGAT3-AS1, ADSL, SGSM3, ENSG00000229999, ENSG00000272834, MCHR1, MIR4766, SLC25A17, EP300, AL035658.1, EP300-AS1, CHADL, ZC3H7B, POLR3H,
CCDC134, TNFRSF13C, CENPM, WBP2NL, NAGA, Z99716.2, TCF20, SERHL2, RNU6-513P, TTLL12, PNPLA5, SAMM50, PARVG, AL031595.2, SKP1P4, LINC00207, PRR5-ARHGAP8, PHF21B, AL008718.3, AL008718.2, SIRAL2, SMC1B, RIBC2, ATXN10, AL121672.1,
PKDREJ, TRMU, CERK, LINC00898, EPIC1, TAFA5, NHIP, TRABD, PPP6R2, MIOX, CIMAP1B, KLHDC7B-DT, CHKB-DT, ARSA, ENSG00000289244, RNU6-409P, CHL1-AS1, RPL23AP39, CNTN4, ENSG00000288831, ENSG00000253049, CRBN, AC034195.1, ITPR1-DT, GRM7-AS3,
OXTR, MTMR14, BRPF1, CAMK1, RPUSD3, AC018809.2, ENSG00000180385, AC022007.1, VHL, IRAK2, ENSG00000287964, ENSG00000288969, AC022001.3, SYN2, TIMP4, HDAC11, HDAC11-AS1, WNT7A, ENSG00000287059, SLC6A6, FGD5-AS1, MRPS25, ENSG00000249786, AC090953.2, RFTN1,
AC010139.1, AC091493.1, PLCL2, MIR3714, LOC105376975, AC144521.1, KCNH8, PP2D1, ENSG00000229468, ZNF385D, RNU6-788P, ENSG00000265028, ENSG00000275227, ENSG00000213872, RPS20P15, RBMS3, RBMS3-AS3, CMTM8, AC097639.1, CMTM7, AC112211.1, ENSG00000289420, ARPP21, ENSG00000230067, TRANK1,
ENSG00000290046, CTDSPL, MYD88, SLC22A14, ACVR2B, SCN5A, MIR6822, XIRP1, AC092053.6, RN7SL411P, ENTPD3, ZNF619, ZNF621, AC009743.1, ENSG00000232354, CYP8B1, ANO10, RNU6-367P, ZNF445, ZNF852, AC124045.1, CCR2, RTP3, LRRC2-AS1, ENSG00000251967,
CSPG5, RN7SL664P, NME6, ENSG00000289043, PFKFB4, UQCRC1, AC137630.2, MIR425, MIR191, QARS1, AMIGO3, ENSG00000244730, IP6K1, INKA1, AC105935.2, RBM6, RBM5-AS1, LSMEM2, CACNA2D2, MANF, ENSG00000288988, GRM2, IQCF4P, ENSG00000285749, IQCF5-AS1,
RN7SL504P, IQCF1, GPR62, ENSG00000272762, ALAS1, UQCC5, SNORD19, ENSG00000252787, ENSG00000280904, GLT8D1, SPCS1, ITIH1, ITIH3, ITIH4-AS1, SFMBT1, ENSG00000280417, LRTM1, LOC124909383, WNT5A, TASOR, AC098479.1, PXK, AC119424.1, FAM107A, AC138057.1,
SNRPB2P1, AC093418.1, PTPRG, RN7SL863P, SYNPR, THOC7, LINC00994, ADAMTS9, LINC02040, MAGI1-IT1, AC098969.1, HMGB1P36, FOXP1-AS1, LINC00877, ENSG00000163602, CNTN3, LINC00960, AC117462.1, ENSG00000243877, LINC02050, AC129807.1, ENSG00000239519, RNU6-1129P, PPATP1, POU1F1,
ARL13B, STX19, ENSG00000234629, LINC00879, ENSG00000242911, OR5AC1, OR5H1, OR5H14, AC117460.1, RPL19P7, ENSG00000241305, MIR3921, SENP7, MTND3P6, MTCO3P35, MTATP6P22, ENSG00000239455, HHLA2, DPPA4, DIMT1P1, ENSG00000289069, ENSG00000244720, AC117509.1, LOLI1, ENSG00000240751,
MIR8076, CFAP44, ZDHHC23, AC128687.2, H2BP3, ENSG00000240002, TUSC7, RNU5E-8P, IGSF11, RPL10P7, ENSG00000286584, CFAP91, ENSG00000285585, NR1I2, RFKP3, AC126182.3, FSTL1, RABL3, GTF2E1, AC072026.3, LOC100419755, ARPC1AP1, CD86, CASR, WDR5B,
ENSG00000242531, WDR5B-DT, HACD2, ENSG00000239523, LOC124906346, CCDC14, MIR6083, ENSG00000280042, DAGARR, SLC41A3-AS1, AC063919.2, KLF15, CHST13, AC133681.1, LINC01471, ENSG00000282975, MIR6825, RNU2-37P, RUVBL1-AS1, RNU6-823P, EEFSEC, RUVBL1, ENSG00000239405, RAB43, AC108673.3,
COPG1, H1-10, ENSG00000248916, TMCC1-DT, LINC02014, COL6A6, GSTO3P, NUDT16L2P, MRPL3, LOC105374114, MIR5704, ENSG00000251614, NPHP3, NPHP3-AS1, NPHP3-ACAD11, ENSG00000251011, AC022296.4, RNU6-678P, RAB6B, RYK, KY, RNA5SP141, LOC102724019, PCCB, RNU6-789P,
NCK1, NCK1-DT, ENSG00000214283, ENSG00000249407, LINC01210, CLDN18, DZIP1L, MRAS, ENSG00000239207, RPL23AP40, FOXL2, FOXL2NB, BPESC1, NMNAT3, CLSTN2, SPSB4, RASA2-IT1, TPT1P3, XRN1, HLMR1, U2SURP, U2SURP-AS1, AC018450.2, CHST2, AC018450.1,
GAPDHP47, ENSG00000244358, PLSCR5, LOC124909496, AC093001.2, ENSG00000243822, LINC01998, ENSG00000244541, MINDY4B, MED12L, P2RY14, P2RY12, ENSG00000250271, ENSG00000290514, P2RY1, RAP2B, AC117394.2, AC068985.1, ENSG00000279305, GPR149, AC092994.1, ENSG00000242151, ENSG00000239443, ENSG00000242925, KCNAB1,
AC091607.2, KCNAB1-AS1, ENSG00000240875, AC092944.3, LXN, IL12A, ENSG00000244009, PPM1L, ENSG00000260572, SPTSSB, AC112770.1, AC131211.1, LINC01327, AC079822.1, HMGN2P26, ENSG00000206120, MECOM-AS1, AC007849.1, ACTRT3, AC078802.1, ENSG00000244039, AC073288.2, EIF5A2, AC061708.1, TNIK
